Organism: Saccharomyces cerevisiae S288C
Source: Gene Ontology annotations
Aspect: molecular function
Evidence codes: IBA biological aspect of ancestor; IDA direct assay; IEA electronic annotation; IMP mutant phenotype; ISS sequence or structural similarity; RCA reviewed computational analysis

Genes annotated directly (1):
- HIS3: enables, IMP PMID:14190241; IDA PMID:341150; IEA; ISS; 3 more

GO term: imidazoleglycerol-phosphate dehydratase activity
Catalysis of the reaction: D-erythro-1-(imidazol-4-yl)glycerol 3-phosphate = 3-(imidazol-4-yl)-2-oxopropyl phosphate + H2O.
Identifier: GO:0004424
Synonyms: imidazoleglycerol phosphate dehydratase activity
Parent terms: is a hydro-lyase activity
